transient bullous dermolysis of the newborn
Homo sapiens, Alliance of Genome Resources disease annotations

An epidermolysis bullosa dystrophica characterized by generalized blistering at birth that usually regresses by 6 to 24 months of age that has material basis in heterozygous, compound heterozygous or homozygous mutation in COL7A1 on chromosome 3p21.31.

Identifier: DOID:0111345
Synonyms: DEB-BDN; DEB, bullous dermolysis of the newborn; dystrophic epidermolysis bullosa, dominant neonatal; dystrophic epidermolysis bullosa, neonatal; epidermolysis bullosa dystrophica, dominant neonatal form; epidermolysis bullosa dystrophica, neonatal form
Parent terms: is a autosomal recessive disease; is a epidermolysis bullosa dystrophica
Evidence codes: IAGP association of genotype and phenotype

Associated genes (1):
- COL7A1 (collagen type VII alpha 1 chain): implicated, IAGP
